GO term: regulation of actin filament length
Species: Canis lupus familiaris
Database: Gene Ontology annotations
Description: Any process that controls the length of actin filaments in a cell.
Identifier: GO:0030832
Parent terms: is a regulation of cellular component size; is a regulation of actin cytoskeleton organization
Child terms with annotated genes: regulation of actin polymerization or depolymerization (104)
Aspect: biological process
Evidence codes: IBA biological aspect of ancestor; IEA electronic annotation

Genes annotated directly (2):
- MYO3A (myosin IIIA): involved in, IBA; IEA
- MYO3B (myosin IIIB): involved in, IBA; IEA

Further genes annotated to more specific terms (104):
- A0A8I3N0P9
- A0A8I3NQG6
- A0A8I3NXL7
- A0A8I3P6S3
- A0A8I3PNN9
- A0A8I3RRG9
- A0A8I3RV69
- ABITRAM (actin binding transcription modulator)
- ACTN2 (actinin alpha 2)
- ADD1 (adducin 1)
- ADD2 (adducin 2)
- ADD3 (adducin 3)
- ALOX15 (arachidonate 15-lipoxygenase)
- ARFGEF1 (ADP ribosylation factor guanine nucleotide exchange factor 1)
- ARHGAP18 (Rho GTPase activating protein 18)
- ARHGAP28 (Rho GTPase activating protein 28)
- ARHGAP35 (Rho GTPase activating protein 35)
- ARPC5 (actin related protein 2/3 complex subunit 5)
- ARPC5L (actin related protein 2/3 complex subunit 5 like)
- AVIL (advillin)
- BAIAP2 (BAR/IMD domain containing adaptor protein 2)
- BAIAP2L1 (BAR/IMD domain containing adaptor protein 2 like 1)
- BAIAP2L2 (BAR/IMD domain containing adaptor protein 2 like 2)
- CAPG (capping actin protein, gelsolin like)
- CAPZA2 (capping actin protein of muscle Z-line subunit alpha 2)
- CAPZA3 (capping actin protein of muscle Z-line subunit alpha 3)
- CAPZB (capping actin protein of muscle Z-line subunit beta)
- CARMIL1 (capping protein regulator and myosin 1 linker 1)
- CCL21 (C-C motif chemokine ligand 21)
- CCL26 (C-C motif chemokine ligand 26)
- CDC42EP1 (CDC42 effector protein 1)
- CDC42EP2 (CDC42 effector protein 2)
- CDC42EP3 (CDC42 effector protein 3)
- CDC42EP4 (CDC42 effector protein 4)
- CDC42EP5 (CDC42 effector protein 5)
- CFL2 (cofilin 2)
- COTL1 (coactosin like F-actin binding protein 1)
- CRACD (capping protein inhibiting regulator of actin dynamics)
- CSF3 (colony stimulating factor 3)
- CTTN (cortactin)
- CYFIP1 (cytoplasmic FMR1 interacting protein 1)
- CYFIP2 (cytoplasmic FMR1 interacting protein 2)
- CYRIA (CYFIP related Rac1 interactor A)
- CYRIB (CYFIP related Rac1 interactor B)
- DBNL (drebrin like)
- ESAM (endothelial cell adhesion molecule)
- EVL (Enah/Vasp-like)
- F2RL1 (F2R like trypsin receptor 1)
- FCHSD1 (FCH and double SH3 domains 1)
- FCHSD2 (FCH and double SH3 domains 2)
- FER (FER tyrosine kinase)
- FLII (FLII actin remodeling protein)
- GBA2 (glucosylceramidase beta 2)
- GSN (gelsolin)
- HAX1 (HCLS1 associated protein X-1)
- HCLS1 (hematopoietic cell-specific Lyn substrate 1)
- HIP1R (huntingtin interacting protein 1 related)
- KANK1 (KN motif and ankyrin repeat domains 1)
- KANK2 (KN motif and ankyrin repeat domains 2)
- KANK3 (KN motif and ankyrin repeat domains 3)
- KANK4 (KN motif and ankyrin repeat domains 4)
- LATS1 (large tumor suppressor kinase 1)
- LIMA1 (LIM domain and actin binding 1)
- LMOD1 (leiomodin 1)
- LMOD2 (leiomodin 2)
- LMOD3 (leiomodin 3)
- LOC106558389 (profilin-1-like)
- LOC612266 (F-actin-capping protein subunit alpha-1-like)
- MTPN (myotrophin)
- MYADM (myeloid associated differentiation marker)
- NCK1 (NCK adaptor protein 1)
- NCK2 (NCK adaptor protein 2)
- NCKAP1 (NCK associated protein 1)
- PDXP (pyridoxal phosphatase)
- PFN1 (profilin 1)
- PFN2 (profilin 2)
- PFN3 (profilin 3)
- PLEK (pleckstrin)
- PLEKHG2 (pleckstrin homology and RhoGEF domain containing G2)
- PLEKHH2 (pleckstrin homology, MyTH4 and FERM domain containing H2)
- PRKCD (protein kinase C delta)
- PRKCE (protein kinase C epsilon)
- PTK2B (protein tyrosine kinase 2 beta)
- PYCARD (PYD and CARD domain containing)
- RASA1 (RAS p21 protein activator 1)
- SCIN (scinderin)
- SH3BP1 (SH3 domain binding protein 1)
- SNX9 (sorting nexin 9)
- SPTB (spectrin beta, erythrocytic)
- SPTBN1 (spectrin beta, non-erythrocytic 1)
- SPTBN2 (spectrin beta, non-erythrocytic 2)
- SSH1 (slingshot protein phosphatase 1)
- SSH2 (slingshot protein phosphatase 2)
- SSH3 (slingshot protein phosphatase 3)
- SVIL (supervillin)
- TMOD1 (tropomodulin 1)
- TMOD3 (tropomodulin 3)
- TMOD4 (tropomodulin 4)
- TWF1 (twinfilin actin binding protein 1)
- TWF2 (twinfilin actin binding protein 2)
- VASP (vasodilator stimulated phosphoprotein)
- VIL1 (villin 1)
- VILL (villin like)
- WDR1 (WD repeat domain 1)
